# GOBP_PROTEIN_REFOLDING

Organism: Homo sapiens
Source: MSigDB 2026.2.Hs, GO biological process

protein refolding

Members (29):
BAG5 CRYAA CRYAB DNAJA2 DNAJA4 DNAJB2 FKBP1A FKBP1B HDAC4 HSP90AA1 HSPA13 HSPA14 HSPA1A HSPA1B HSPA1L HSPA2 HSPA5 HSPA6 HSPA7 HSPA8 HSPA9 HSPB1 HSPB2 HSPB6 HSPD1
NAA10 SDF2 SDF2L1 SNRNP70

Exact source: GO:0042026
